Compound: Kinome_540
Species: Homo sapiens
Database: DSigDB
Evidence: kinase inhibitor profiling, Roche panel

Targets (1):
- AURKA (aurora kinase A): Ki 7.94328 nM
